Phenotype: normal vacuolar glutamine level
Species: Schizosaccharomyces pombe
Database: PomBase single-locus phenotype annotations
Description: A cell phenotype observed in the vegetative growth phase of the life cycle in which the amount of L-glutamine measured in the vacuole is normal (i.e. indistinguishable from wild type).
Identifier: FYPO:0001625
Synonyms: normal level of glutamine in vacuole; normal vacuolar glutamine level during vegetative growth; normal vacuolar L-glutamine level
Parent terms: is a normal level of substance in vacuole; is a normal cellular glutamine level

Genes whose perturbation gives this phenotype (1):
- atg22 (vacuolar amino acid transmembrane transporter Atg22): atg22delta (deletion, Substance quantification) PMID:21307582
